Human papillomavirus 125 putative E6 protein (gene: E6)
Homo sapiens, Enrichr library Virus-Host PPI P-HIPSTer 2020

Set type: human proteins that interact, or are predicted to interact, with a virus or viral protein
Resource: http://phipster.org/

Genes (14):
GRB2, STAT3, RB1, SRC, RBL2, ARHGEF4, FN1, BAG3, ELAVL1, APP, ATM, STAT1, SUMO2, RBL1
